# Lymphoblastoid BTO:0000773 X126.126 HM39.GM12878

Organism: Homo sapiens
Source: Enrichr library ProteomicsDB 2020
Set type: proteins with high abundance in a cell line or tissue by mass spectrometry
Resource: https://www.proteomicsdb.org/

Genes (771):
MNAT1, DNAAF2, FNTA, SLC30A9, TRIM5, DNAJB11, TARBP2, MRPL40, MYEF2, WDHD1, CDC40, POLR2F, FARS2, ADGRE5, KRIT1, SUPV3L1, LRRC42, FYTTD1, TBC1D10C, CCDC93, GTF2IRD1, CDK6, SP1, NEK1, FAM111B,
COG7, PEX3, AFTPH, ZFAND6, MED12, CYBB, CWC27, HERPUD1, ARHGAP27, ATP2B1, ALKBH5, KIF3A, DENND4A, TTF1, NPAT, STRBP, OSBPL3, TLK2, B3GAT3, POLR2A, AGL, MAP4K1, INTS6, WDR33, PRCC,
ITPR2, MFAP1, SCAF8, RAF1, INTS7, MRPL48, LENG8, TSPAN31, C6orf47, SEC22A, CCR10, USP40, NADSYN1, USP48, NIT1, MPHOSPH10, ARFRP1, NEK9, ZNF592, LY75, RBM33, SRPK2, TSLIG2, DNAJB2, GRM1,
ZMYND8, CARD8, WDR91, ZBTB2, SNX8, COMMD3, HNF1B, PTCD3, FIP1L1, SMARCA2, PCM1, IRF5, DNTTIP1, TCERG1, DOT1L, NDUFV3, NRBF2, PRMT2IP, GNPAT, TNFSF11, USP16, RPL37A, DNMT1, STAT2, PUM2,
MRPL47, RAVER1, SIRT7, RLF, PARVG, VRK3, DRG2, TTI2, LRRC8D, HAUS5, NBN, CHMP6, DDX20, BRCC3, FBXO11, TMEM68, TBK1, MARK2, KIF14, RAD54L2, SLX9, CUL5, MAST3, DPP9, FBXO3,
ECE2, SLC1A1, SLC38A5, TYK2, GOLM2, LANCL2, STXBP3, SAP18, LGALS8, EEF2K, RWDD2B, SMARCAL1, NCAPD2, HOMER2, RHBDF2, ITGB8, SNX25, WDR3, RSRC1, ACBD6, TUBGCP6, BECN1, STARD13, GOLGA3, NCAPD3,
SCAF1, LRRC41, DMXL1, PARL, NUDT9, AURKA, IPO8, FASTKD1, GSTM1, EIF2B5, MAP2K3, TERF2IP, PIP5K1A, METTL8, EPC1, SLC43A2, SLC25A46, OAS1, LMAN2L, FAM193A, AHCTF1, CMPK2, C19orf47, CD99L2, RASA2,
TMEM222, CAPN7, CD2BP2, MARK3, MRPL15, USP22, ERCC3, KLF13, DHRS1, DPF2, ZC2HC1A, FAM114A2, TNRC6C, PWP1, DAPK3, TAF2, NOC3L, NUDT19, TERF1, NKTR, NDUFS4, SPTY2D1, BARD1, RPUSD4, THOC3,
CHTF8, INTS5, RCOR3, ATE1, MAPK8, G6PC3, AP4E1, CDC45, EP400, SAMD9L, TFE3, RBM42, WARS2, KCNAB2, MAP2K4, GMIP, NUB1, CNNM3, INPP5D, DHX38, SPG7, GADD45GIP1, KDM4B, YY1, HTT,
ITCH, PDS5A, KCNN4, PDCD2L, RNF10, VEZF1, MRPL52, ATP6V1C1, DBT, SMC4, HLTF, NOPCHAP1, FOCAD, SNX1, LATS1, ZFP36L1, DDHD2, CCDC61, CDCA2, CKAP2, TLE3, NAT1, MBD3, DPH2, TNRC6A,
METTL14, TSC2, TCF3, EVI5, LRCH3, KDM6A, COQ6, SCYL3, PPWD1, CTU2, MICAL1, TNFSF14, RABGGTA, DAGLB, DSN1, ZC3H18, CSPP1, RNF213, FOXK1, NUBPL, THOC2, LEO1, SMC1B, RPF2, ZNF217,
TDRD7, EHBP1, ZNHIT3, USP4, SMAP2, ERGIC3, MTHFD2, H1-2, RAB3GAP1, CCDC97, TMA16, JAGN1, UBE2R2, DNAJB14, STAG1, RAD17, WASH6P, OSBP, PKD1, DDX23, PHKB, GSK3A, UIMC1, RANBP10, CBFA2T2,
UBN1, ALG5, CDKN2AIP, CASZ1, RIOK1, DIAPH3, SYNE2, SP100, CTCF, ATF3, SELENOS, SLU7, CAMKMT, MRPS35, KIF4A, SMPD2, ADRM1, TPCN1, DOCK10, MRPS18B, ZCCHC17, ACAP2, PPP6R1, CMTM6, KANSL2,
UTP14A, STX17, SARM1, CARS1, RUNX3, ARMCX3, XPO6, PI4K2A, ZC3H8, ARHGAP30, CRELD2, GATB, BAHD1, CHD1, SNAPIN, TBC1D13, CNOT8, KIF21A, ECSIT, UBR1, SPDL1, BAG1, GOLGB1, ST6GAL1, CC2D1B,
CD180, PSMC3IP, CHD1L, CLP1, SHOC2, HSH2D, PPP2R5D, PLEKHM1, BAZ1A, NDC1, ZNF638, TLK1, ORC4, MKI67, CDC37L1, TMEM126B, RMI1, TSPAN33, RIMOC1, MAD1L1, CTR9, APBB1IP, POLR1G, COMMD1, SUZ12,
BCAS3, TFDP1, TMEM147, GTPBP10, DOK1, AHDC1, TTPAL, TNRC18, ADAP1, EXOSC10, EP300, FBXW2, UBR5, IRAG2, SRF, AKNA, TRAPPC11, HLA-DOB, DCP1A, GTF3A, TRAPPC5, MLLT6, ZCCHC10, TIMMDC1, NUFIP1,
IFIT5, DUS1L, C18orf32, PPP1R9B, RRP7A, GGA2, LACTB2, PANK4, SAAL1, PRDM2, MICALL1, PRRC2C, TOP2B, TPX2, RBBP6, SMAD2, EPC2, MGLL, ARHGAP11A, PML, EHBP1L1, TNFRSF8, SNX11, INTS8, INPP4A,
FCHSD2, ANAPC10, TTC9, NSRP1, FAM133B, DNAJC13, POLDIP3, ACAD8, MED17, HERC1, SMG6, PRRC2B, UHRF2, SLC26A6, ZCCHC4, POLI, POLR3F, TRNAU1AP, MTMR1, SNX17, KDM3B, POU2F2, DDX19A, GPCPD1, RANBP2,
YLPM1, LIPA, RBM12B, EIF3H, NUDT18, HOOK3, RPAP3, XRN2, MYCBP2, TPP2, CKAP5, NSMCE2, HAUS3, PUM1, TUT7, SMCHD1, FAAP100, ZNF891, USP47, SEC23IP, SLC12A6, PEX19, SUCLA2, CUL4B, IFRD1,
DHX33, VAV2, ATAD2B, NCAPH, TBL2, FXR2, C6orf89, GLT8D1, EMC2, TMF1, NUSAP1, ODR4, SHCBP1, PPTC7, SEC24D, SIPA1L3, LARP4B, LIME1, LYST, RNASEH1, TTC19, PRRC2A, RNASEH2A, PIEZO1, NBAS,
CLASP1, WDR76, PHF8, FGD2, AFG2B, AVEN, L3MBTL3, IDE, STT3B, MTHFD1L, TBC1D17, LAS1L, PPP1R8, IGHV1-2, VPS37B, CDK9, BUB1, STEEP1, MAU2, KLF16, XPO7, PLXNA2, TGS1, CCDC59, NCDN,
INPP1, LRCH1, ZNF148, ANKHD1, EED, BCL2L12, RHOB, MANSC1, ANAPC4, POLR3C, CEP43, RNF146, SCAI, ARFGAP1, GLDC, SUDS3, ATRX, HCCS, UTP11, TMEM131L, NUDT16, RNF34, ISG20L2, MT-ND3, NOM1,
SIK2, SREBF2, PTDSS1, BCL2L13, APAF1, SMG9, JADE2, AP1B1, RAC2, BLM, PUS7L, UBAP1, USP15, MARCHF6, GNG7, MARF1, PASK, EYA3, GOLGA5, BCOR, ZNHIT2, TNFRSF13B, C17orf75, ANKRD44, CD27,
SPATS2, QRSL1, NARS2, REST, THOC5, ABT1, CCNY, SNX14, STX5, SASH3, USP30, ARID1A, COPS2, PRKD2, ZNF281, PLIN2, TK1, MKRN2, GMEB2, POLR1A, WDR7, ADAT2, TBX3, PHF21A, RRP8,
NUP153, UBR7, PDCL, STK17A, SENP6, CWC25, FNDC3A, USP28, SEMA4A, OMA1, HIRA, PRKACA, EZH2, POLD3, PPP1R16B, TRERF1, INTS12, CIRSR, NAPSA, BAZ1B, LMTK2, COQ3, CHEK1, PTPN11, TRIT1,
CERS6, DDX52, CCDC28B, BLOC1S1, FHIP2A, DTNBP1, TUBGCP2, CLPX, RPS19BP1, ZBTB7A, VPS53, LIMK1, ASCC3, ZMAT2, ACBD3, TRAF2, MAP7D3, TBCC, HDAC3, NCOA3, AAK1, TOMM40L, RNGTT, SIRT2, CWC22,
BAG4, AKAP11, KIN, PHF3, ORC5, ABCF3, OASL, VIPAS39, PRP4K, TMEM9B, FHIT, PUS1, IKZF1, GOLGA2, HINT3, SELENOT, FANCI, YTHDF1, TFAP4, USP1, PHF12, LARP6, RBM45, CHAMP1, DST,
KIF15, GPX7, WDR55, CTDSPL2, SSBP3, XAB2, USP19, RPP30, NOL8, CNTNAP1, SMAP1, MON1B, FCER1G, ORMDL2, SEC62, CTDNEP1, NCOA6, SPATA2, DENND4C, PCYT1A, MDC1, SELENOK, ATP11C, ARHGAP39, ATPAF1,
PRPF3, TTC7A, SLC19A1, HDAC6, ACADSB, TRAPPC4, TMC6, DDX50, KDSR, POLA2, CLCC1, TTC21B, WDR13, UBP1, ATAD2, LUC7L3, GPATCH8, UBE3A, SLAIN2, PAX5, CEP97, PI4K2B, YIPF3, AAGAB, PNO1,
RNF214, AHCYL1, TRMT2A, RABL3, RBM27, ZBTB33, PARP14, ADAT1, SYNE3, NUDCD3, WBP4, SBNO1, KDM2B, OSBPL9, PNPLA4, ELF1, TERF2, CCNT1, TMBIM6, ZCCHC8, FBXO38, MCOLN2, NDEL1, MED29, TNIP1,
POLR3E, VPS41, CPSF4, NCBP1, FUNDC2, KDM4C, CD70, ACSS1, DNAJC30, RGL2, HAUS6, LRRC20, GUK1, AP1G2, REL, RRBP1, RPL37, RFXAP, BCKDHB, INPP5K, NMRAL1
